Organism: Homo sapiens
Source: Harmonizome dataset GAD Gene-Disease Associations
Set type: disease
Association: gene-disease associations curated from genetic association studies
Measurement: genetic association by data aggregation from genome-wide association and other genetic association studies

Genes (295):
ACE ACTR3B ADAM19 ADAMTS14 ADCY9 ADCYAP1 ADORA1 ADRA1B AKT1 AKTIP ALOX12 AMPH ANK3 ARNT2 ATP1A1 ATP1A2 ATP1A3 ATP4B ATP8B3 AUTS2 B3GALT5 BCL11A BDNF BHLHE40 BHLHE41
BMAL1 BMAL2 BRWD1 BSN BTBD16 C15orf32 CACNA1C CACNA2D4 CACNB3 CACNG2 CAMK2A CAMKMT CAPN6 CCL2 CDC25B CDH12 CENPC CENPO CGNL1 CHMP1B CHRNA7 CIT CLOCK CLSPN CMTM8
CNTNAP2 CNTNAP5 COL28A1 COMT COX20 CRACDL CRH CRIM1 CRY1 CRY2 CSNK1D CSNK1E CTNNA2 CTSF CTSH CUX2 DAOA DBP DCTN5 DGKH DIO2 DISC1 DLEU2 DMD DMTF1
DOCK9 DPP10 DPY19L3 DPYSL2 DRD1 DRD2 DRD3 DRD4 DSCAM DTNBP1 DUSP6 ESR1 FANCL FANK1 FAT1 FAT4 FBLN1 FBN1 FKBP5 FOXO6 FYN FZD2 GABBR2 GABRA1 GABRA2
GABRA3 GABRA4 GABRA5 GABRA6 GABRB1 GABRB2 GABRB3 GABRE GABRG1 GABRG2 GABRG3 GABRP GABRQ GABRR1 GABRR2 GABRR3 GAD1 GARNL3 GARRE1 GNAL GNB3 GNL3 GPM6A GPR50 GPR78
GRIA1 GRIA2 GRIK4 GRIK5 GRIN1 GRIN2A GRIN2B GRIN2C GRIN2D GRM3 GRM4 GRM7 GSK3B GUCY1B2 HMGXB4 HNRNPC HSPA4 HTR1B HTR2A HTR2C HTR3A HTR3B HTR4 HTR5A HYCC1
IL1B IL1RN INTS7 IRF2 ITIH1 ITIH3 ITPR2 JAM3 KCNJ6 KCNN3 KIF13A KIT LAMP3 LINC02694 LMAN2L MAD1L1 MAMDC2 MAOA MAOB MARCHF5 MCHR2 MCTP1 MGAT4A MPPE1 MT-ND2
MT-ND5 MTHFD1 MTHFR MTR NALCN NAPG NCAM1 NCAN NCKAP5 NCOR2 NDUFAB1 NDUFV2 NEK4 NFIX NOS1 NOS3 NPAS2 NPAS3 NR1D1 NR3C1 NRG1 NTRK2 NTS NXN P2RX7
PALB2 PBRM1 PCBP3 PCNT PDLIM5 PENK PER1 PER3 PI4K2B PI4KA PIP4K2A PKIA PLCG1 PLCG2 PPARD PPM1M PRKAG2 PRSS3 PTPRG PTPRQ PTRHD1 QDPR RASGRP1 RASIP1 RBFOX1
RELN RFX4 RGS4 RGS5 RNPEPL1 ROR1 RORA RORB RPRD1B SCN8A SGO1 SIAE SLC18A2 SLC22A6 SLC35F4 SLC39A3 SLC6A3 SLC6A4 SLITRK2 SMIM21 SMYD3 SNAP25 SORCS2 SORL1 SP4
SPR SPTBN1 SST STK24 SVEP1 SYNE1 SYNJ1 TAAR6 TBC1D15 TCF7L1 TDRD9 TENM4 TH THSD7A TIAM2 TIMELESS TLE4 TNF TOM1 TOP6BL TPH1 TPH2 TRDN TRPC7 TRPM2
VAMP2 VAMP3 VAPA VGLL4 VIP VIPR1 VRK2 VWA8 WASHC4 WHRN WNT2B WNT7A WSCD2 WWOX XBP1 YWHAH ZMAT4 ZMIZ1 ZNF385D ZNF490

Gene list: bipolar disorder
A major affective disorder marked by severe mood swings (manic or major depressive episodes) and a tendency to remission and recurrence.. A major affective disorder marked by severe mood swings (manic or major depressive episodes) and a tendency to remission and recurrence (MeSH). (Experimental Factor Ontology, EFO_0000289)
